Organism: Homo sapiens
Source: Harmonizome dataset Pathway Commons Protein-Protein Interactions
Set type: interacting protein
Association: protein-protein associations from low-throughput or high-throughput protein-protein interaction data
Measurement: association by data aggregation

Genes (37):
ATM ATR C2CD5 CABLES1 CABLES2 CAMK2B CAMK2D CAMK2G CCNB1 CCND2 CCND3 CDK1 CDK2 CDK3 CDK5 CDK5R1 CDKN1A CDKN1B CHEK1 EPHA7 FIBP GSK3A GSK3B MAPK14 MTOR
PRKAA1 PRKCA PRKCD PRKDC RPS6KA3 STIP1 TMEM94 TNK1 TRIM28 TRRAP TWF1 YES1

Gene set: DCLK3
doublecortin-like kinase 3.  (NCBI Entrez Gene Database, 85443)
Link: http://www.ncbi.nlm.nih.gov/gene/85443
